# IRF6 (interferon regulatory factor 6)

Organism: Homo sapiens
Source: ChEA3 tissue library, pancreas
Content: genes co-expressed with the factor in samples of this tissue

Co-expressed genes (300):
CDC50B, SERPINB2, LAMC2, GALNT3, VWA5A, COBLL1, RNF185, SDR42E1, DSG3, CLDN12, RAB3GAP1, PKP1, CD46, MAP7, HOOK1, TMED10, ATRN, NR3C2, FAM110C, SLC7A2, SLC22A15, RNASE7, KRT17P3, GAREM1, ARFGEF2,
PTGFRN, MYO1B, MYO5B, ATP10D, COG3, SLC11A2, MBOAT4, AFTPH, SEC23B, GSR, ASTN1, SUSD6, CYB561D1, TOM1L1, FEM1B, SEL1L, NECAP1, MTMR3, PRRC1, SMOC1, OSBP, GPR27, SLC39A9, SEC31A, BCL2L2,
LAMA3, ANKEF1, SERINC3, EPB41L4B, CPD, EDEM3, SCARB2, SERPINB5, NECTIN1, TTC39A, ENPP4, GCG, LAMB3, EQTN, COPA, ZNF252P, CPNE3, P4HA2, TMEM167B, RBM47, ARFGAP3, KLHL9, RP5-862P8.2, KRT87P, FNDC3A,
EDEM1, TXNDC11, ATP9A, SPRYD3, ESRP1, RAB11FIP1, DCAF11, PAFAH2, CLDN1, KLHDC10, C6orf89, MIA2, HSPA5, NBR1, JOSD1, TUSC3, DIRAS2, XBP1, HGD, SRPRA, TMEM168, RGP1, ZDHHC2, GFPT1, TMEM87A,
MGAT4A, TM9SF2, DCAF10, CDH4, RAB3GAP2, CDH1, RHOV, MYO1D, KLRG2, NRCAM, PAM, ZBTB41, ARFGEF3, ABHD2, KIF3B, SEL1L3, CHGB, TTBK2, BDKRB2, ZFYVE9, IL1A, ATF6, CNTN1, CD59, FAM47E-STBD1,
TNFAIP3, SIK2, SMAD4, DUSP16, RIN2, KRT17, MFSD6, SOCS7, PDE4DIP, DYNLL2, CHRNB2, RALGAPA2, IFT46, MEI4, TSPYL5, KIDINS220, SGPP2, NKX2-4, PTP4A1, SYT11, SEMA5A, PAK6, SEC24D, PEG3, TMBIM1,
LMBRD1, ZNF468, EXD2, FBXO3, USO1, DNAJC3, LRP11, PABPC1P4, ENPP5, VPS13D, ACBD3, PPIP5K1, RANBP6, PJA2, ABCB1, MR1, FOCAD, OS9, UFL1, MTMR7, MEGF9, ELAPOR1, PLXNA2, GRHL1, AP3S2,
NIPAL2, USP38, ATP1A1, GPR148, BNC1, LONP2, SEC22B, PTPRK, TBC1D9, RDH11, XPR1, BLTP1, PARM1, NFIL3, PPP2CB, TMED8, APPBP2, RP11-407N17.3, SLC39A7, ENSA, HCFC2, SYT4, RNF180, ERLIN2, TAPT1,
ENTPD4, ADGRG1, TM4SF4, NOL4, ARNT2, LINC02693, MMAA, CPE, DIP2B, CHP1, TMBIM6, KRT16P4, RP11-554D14.4, SAMD12, TNKS, GPR119, ZNF132, PREPL, LNX1, HIF1A, SSTR3, BAG5, EIF2AK3, MIGA1, PTPRM,
UBR1, ZMYND11, ENPP2, FBXO21, SGPL1, DCTN4, EIF4B, CH507-42P11.8, DENND11, MTMR6, ARFIP1, TRIB3, ILDR1, PLPPR4, UBR3, SGMS2, GABRG2, SORT1, KLHL41, APBA1, TSPAN3, GOLPH3L, SH3GL2, RP11-544M22.13, STK32A,
HEATR5B, TMEM178B, FBXL5, NCMAP, ARL1, CDS2, SLC39A6, SSR1, SUCO, MAGT1, RP11-553K23.2, MAOA, FSTL5, TMX4, FAP, IFNGR1, RCAN3, TMEM236, RFPL1, PNMA8A, GOLPH3, SNX19, NEBL, MAP3K15, PTPN3,
COPG1, ACOX1, UBL3, SND1, PPP1R14C, SLC5A1, PGBD5, SLC38A4, ATP1B1, KL, MACO1, GNG12, PAGE3, GPR180, DHFR2, PPP1CB, NAP1L2, NLGN1, PAK3, NUDT12, AOX1, SPIN1, PNMA2, TMEM125, LMBRD2
